Organism: Gallus gallus
Source: Gene Ontology annotations
Aspect: molecular function
Evidence codes: IBA biological aspect of ancestor; IEA electronic annotation

Genes annotated directly (1):
- AGPS: enables, IEA; IBA

GO term: alkylglycerone-phosphate synthase activity
Catalysis of the reaction: 1-acyl-glycerone 3-phosphate + a long-chain alcohol = 1-alkyl-glycerone 3-phosphate + a long-chain acid anion.
Identifier: GO:0008609
Parent terms: is a transferase activity, transferring alkyl or aryl (other than methyl) groups
